PMC4640532-pone.0142570.s003.xlsx-up DEGs In S5 Vs R5-Unnamed 3
Homo sapiens, Enrichr library Rummagene signatures

Study: PMC4640532
Set type: gene sets mined from supplementary tables of open-access papers
Resource: https://rummagene.com/

Labelled up (21):
CLDN1, CD4, ICOS, TNFRSF11B, PRLR, SCARB2, CLDN3, CTSL, GNPTAB, LGMN, PLA2G15, EGFR, IL1R1, ASAH1, CTSV, CX3CL1, CD28, LAMP1, CD2, CDH5, GHR
